DNA binding
Pseudomonas aeruginosa PAO1, Gene Ontology annotations

Any molecular function by which a gene product interacts selectively and non-covalently with DNA (deoxyribonucleic acid).

Identifier: GO:0003677
Parent terms: is a nucleic acid binding
Child terms with annotated genes: DNA secondary structure binding (2); damaged DNA binding (10); double-stranded DNA binding (238); single-stranded DNA binding (6); sequence-specific DNA binding (280); flap-structured DNA binding (1)
Aspect: molecular function
Evidence codes: IBA biological aspect of ancestor; IDA direct assay; IEA electronic annotation; ISS sequence or structural similarity

Genes annotated directly (6):
- amrZ (alginate and motility regulator Z): enables, IDA PMID:16352829; IEA
- atuR (atu genes repressor): enables, IDA PMID:20487029; IEA
- nalD (transcriptional regulator): enables, IDA PMID:17028276; IEA
- np20 (transcriptional regulator): enables, IDA PMID:24086521
- polA (DNA polymerase I): enables, IEA; ISS PMID:4890764
- rsaL (regulatory protein RsaL): enables, IDA PMID:16385073; IEA

Genes annotated directly: enables, IEA (462):
PA2206, PA5290, parR, ospR, PA4185, PA1182, dinB, PA5382, recC, PA0929, PA1285, PA2050, PA0475, PA4381, PA0236, PA2758, PA1223, PA2897, amgR, PA2732, fis, PA0121, PA1315, PA0207, PA0445,
PA4896, betI, algR, PA3398, PA1015, lrp, PA2299, vfr, PA2082, gyrB, PA2312, PA4914, uvrC, PA3867, PA3067, PA3965, PA3135, PA1526, himD, ntrC, PA1627, PA4074, PA0701, mutY, PA2267,
PA3174, PA5116, PA3899, PA1328, PA1826, PA3077, PA3895, PA3757, PA3995, PA3565, PA2785, PA2591, PA1261, PA1045, PA4787, PA1368, pvdS, PA0816, PA2417, PA3898, dhcR, PA3094, PA4906, PA0167, arsR,
gpuR, PA3778, recB, PA0942, PA5431, PA2020, PA2121, PA2838, rep, PA5324, lexA, PA2123, PA0218, PA2896, recA, PA0268, PA0797, PA2032, PA2383, pprB, PA3381, PA3133, PA1241, prtR, PA0756,
PA5348, PA4032, PA3122, pmrA, copR, PA4878, PA1484, PA0243, PA0986, PA0839, PA2096, PA1026, PA1864, kdpE, catR, PA2276, PA1380, PA2802, foxI, PA0448, PA0159, PA5029, fliA, PA1145, aguR,
PA1937, PA0728, PA0564, PA1437, PA3341, PA0906, PA0367, pslN, PA1961, rpoC, ruvB, xylS, psrA, PA1399, PA2957, cysB, PA3144, PA5059, PA3599, PA2696, PA2735, himA, PA4135, creB, ruvA,
PA1603, PA5218, PA4499, PA3782, PA2497, pruR, pfeR, fpvI, PA1138, PA1630, PA4806, PA0120, PA3249, PA3711, PA1527, phhR, PA4354, PA2681, PA3285, PA2692, PA5438, PA0056, PA2879, PA5437, gfnR,
PA5301, PA0225, PA1298, vreI, recR, dnaG, PA3845, PA0479, metR, bfmR, PA1290, PA0248, PA4341, PA2577, PA2588, priA, PA1157, PA1504, bfiR, PA0233, hupB, PA3804, PA4984, ohrR, ada,
cifR, PA2613, PA1142, PA0601, PA3973, erdR, PA4987, PA2737, cueR, PA1141, PA3714, PA5403, dnr, rnk, PA2766, uvrD, PA0739, PA2534, crc, PA5506, anr, nalC, PA2076, PA5428, PA0048,
PA5157, PA4421, PA3771, PA4077, PA1264, PA1184, gbuR, PA4120, dnaX, PA2547, nosR, PA1978, PA3689, topA, PA5293, PA3458, PA2316, PA2056, gntR, oxyR, PA2115, PA1760, PA1312, liuR, cynS,
PA0034, ftsK, PA4674, PA5032, PA3124, PA1405, PA3321, glcC, PA3921, birA, PA2484, PA2780, rpoH, PA4010, PA1351, gltR, PA1201, dnaQ, PA0149, holC, PA0979, PA0983, PA3027, PA2281, PA4831,
femI, algU, phoP, holA, PA1283, greB, PA1397, PA1467, PA1619, PA0217, PA2877, PA3508, iciA, PA3225, spoOJ, PA0275, narL, PA3322, PA1853, PA2848, PA1850, pmpR, PA4902, PA3184, PA2334,
PA3045, lasR, PA2479, PA3220, PA3423, PA2196, PA2930, PA2028, PA5179, PA4436, dnaB, rocA1, soxR, PA1309, PA4165, PA1866, PA1836, PA2601, holB, PA2523, chpD, PA0123, PA1520, PA1067, PA4132,
PA0436, PA2376, PA4659, nth, eraR, PA1263, PA2704, PA2150, gacA, PA3055, iscR, PA2846, dnaA, glmR, PA0877, PA2551, uvrB, PA3204, PA1879, PA4983, PA5283, PA3420, PA2834, PA0528, PA1570,
PA0477, PA0828, PA3215, parE, PA4769, PA0306, PA4145, rpoB, PA4508, rpoS, PA3056, PA5189, PA5342, bexR, PA0181, PA0535, PA0253, mtlR, PA3433, PA1372, PA3594, PA1136, PA2449, PA1359, PA4174,
PA3940, rpoD, PA3596, PA0876, PA2921, desT, PA4784, ptxS, PA0784, PA4157, PA2511, PA0547, PA4989, PA4184, PA1403, PA2899, rpoZ, PA2100, PA3019, PA1490, PA1653, mutM, PA2556, PA1269, PA0491,
PA3776, rbsR, PA2047, PA3699, rhlR, greA, PA2718, PA1347, polB, PA0815, hutC, PA1413, PA2917, PA2489, qscR, PA0708, radA, PA1300, PA1759, PA2447, PA3678, PA0533, PA0472, cynR, PA3260,
PA5525, PA5195, PA0191, PA0272, PA4094, PA1363, rpoA, xthA, PA2657, phoB, PA3269, PA2010, PA4070, PA4172, irlR, fruR, PA1738, PA2270, recD, PA5085, PA1128, pcaR, dnaN, PA4169, PA2469,
PA0032, PA1884, PA3140, PA1539, PA1859, PA3034, PA3410, PA4080, pcaQ, rpoN, PA1154, PA1226

Genes annotated directly: enables, IEA; IBA (7):
gyrA, uvrA, sss, parC, PA4721, PA1533, xerD

Genes annotated directly: enables, IBA (6):
- PA0799 (helicase)
- PA0962 (DNA-binding stress protein)
- PA3272 (ATP-dependent DNA helicase)
- PA3308 (RNA polymerase-associated protein RapA)
- phr (deoxyribodipyrimidine photolyase)
- sbcD (exonuclease SbcD)

Genes annotated directly: enables, IBA; IEA (14):
PA1235, PA2332, PA2488, PA3830, PA1109, PA4288, PA3927, PA0279, mfd, PA0791, PA0163, PA0864, PA1229, PA1599

Further genes annotated to more specific terms (58):
- acoR (transcriptional regulator AcoR)
- algB (two-component response regulator AlgB)
- alkA (DNA-3-methyladenine glycosidase II)
- argR (transcriptional regulator ArgR)
- bkdR (Bkd operon transcriptional regulator BkdR)
- cbrB (two-component response regulator CbrB)
- cdhR (CdhR family transcriptional regulator)
- exsA (exoenzyme S transcriptional regulator ExsA)
- fleQ (transcriptional regulator FleQ)
- fleR (two-component response regulator)
- fur (ferric uptake regulation protein)
- gbdR (protein GbdR)
- glpR (glycerol-3-phosphate regulon repressor)
- lon (Lon protease)
- mexR (multidrug resistance operon repressor MexR)
- mexT (transcriptional regulator MexT)
- mifR (DNA-binding response regulator MifR)
- mmsR (transcriptional regulator MmsR)
- mutL (DNA mismatch repair protein)
- mutS (DNA mismatch repair protein MutS)
- mvaT (transcriptional regulator MvaT)
- nfxB (transcriptional regulator NfxB)
- nrdR (transcriptional regulator NrdR)
- oruR (ornithine utilization transcriptional regulator OruR)
- PA0021 (hypothetical protein)
- PA0133 (HTH-type transcriptional activator BauR)
- PA0267 (hypothetical protein)
- PA0487 (molybdenum transport regulator)
- PA0779 (ATP-dependent protease)
- PA1196 (transcriptional regulator)
- PA1335 (two-component response regulator)
- PA1663 (transcriptional regulator)
- PA1865 (Fanconi-associated nuclease)
- PA1945 (transcriptional regulator)
- PA2005 (transcriptional regulator)
- PA2354 (transcriptional regulator)
- PA2359 (transcriptional regulator)
- PA2665 (anaerobic nitric oxide reductase transcriptional regulator)
- PA2798 (two-component response regulator)
- PA3263 (recombination associated protein RdgC)
- PA3849 (nucleoid-associated protein NdpA)
- PA3932 (transcriptional regulator)
- PA4021 (transcriptional regulator)
- PA4203 (transcriptional regulator)
- PA4392 (hypothetical protein)
- PA4396 (two-component response regulator)
- PA4596 (transcriptional regulator)
- PA4634 (hypothetical protein)
- PA5166 (two-component response regulator)
- pchR (transcriptional regulator PchR)
- pilR (two-component response regulator PilR)
- ptxR (HTH-type transcriptional regulator PtxR)
- recF (DNA replication and repair protein RecF)
- roxR (DNA-binding response regulator RoxR)
- rtcR (transcriptional regulator RtcR)
- ssb (single-stranded DNA-binding protein)
- trpI (HTH-type transcriptional regulator TrpI)
- vqsM (HTH-type transcriptional regulator VqsM)
